# PD230562

Organism: Homo sapiens
Source: Probes & Drugs

Targets (5):
- ALDH1A1 (aldehyde dehydrogenase 1 family member A1): biochemical pActivity 4.45
- AMPC: biochemical pActivity 4.35
- MAPT (microtubule associated protein tau): biochemical pActivity 7.2
- RORC (RAR related orphan receptor C): biochemical pActivity 6.2
- ALOX15 (arachidonate 15-lipoxygenase): biochemical pActivity 6.0
